# FOXA1 (forkhead box A1) (part 4 of 12)

Organism: Homo sapiens
Source: UniBind robust binding sites
Method: ChIP-seq peaks with a well-placed motif match, within 1000 bases of a transcription start site; from most of the collection's experiments

Genes with a site, most supported first, continued:
RIC8B, ENSG00000257545, AC027290.1, LOC105370047, MIR5188, ENSG00000279993, PARP4, AL138999.1, CDC16, OR4K5, RPGRIP1, SLC7A7, C14orf119, PABPN1, AL135999.3, ENSG00000203546, LINC02303, SLC35F4, AL161756.1, MED6, SNORD56B, ENSG00000239544, MLH3, NEK9, AL049780.2,
CDCA4, ELK2AP, GOLGA8B, MEIS2, CCDC9B, SNAP23, ENSG00000261265, PPIB, TRIP4, CLN6, MIR630, ENSG00000259630, FURIN, ENSG00000259702, UQCC4, LINC00254, ENSG00000289722, RAB26, MRTFB, UQCRC2, AC092119.2, ZNF785, AC093249.2, KRABD5, RPL34P29,
AC007610.5, AC092140.1, BEAN1-AS1, ZNF23, ENSG00000197943, ENSG00000261471, GINS2, RANGRF, PRPSAP2, AC015818.2, AC068025.2, RPL21P123, AC130324.3, ZNF207, MIR632, EFTUD2, DNAAF19, TBKBP1, AC091179.1, AC091180.3, LOC101927557, PTRH2, TUBD1, RPS6KB1, AC008026.3,
CCDC47, AC007448.5, ENSG00000283376, ABCA6, LINC01497, HID1-AS1, TIMP2, AC127496.4, GCGR, AP005131.2, RPL34P32, TTC39C-AS1, KCTD1, AC009835.1, ZNF24, TXNL1, FECH, AC105105.4, CBLN2, ENSG00000289131, HDGFL2, AC011498.1, AC022146.2, ZNF561, PRDX2,
THSD8, BRD4, AC008764.2, LINC00906, PLEKHG2, CEACAM16, DBP, LENG1, AC007463.1, MYCNUT, CENPO, PTRHD1, PRKCE, EML6, ENSG00000228590, ENSG00000289943, LOC100421347, SNRPG, DYSF, KCNIP3, ENSG00000256637, IL37, TEX41, ENSG00000276706, MBD5,
FMNL2, PSMD14, XIRP2, RNU6-1006P, CYBRD1, HAT1, METAP1D, CDCA7, LINC01960, CHN1, ENSG00000223777, AGPS, TFPI, NEMP2, NEMP2-DT, ICA1L, NBEAL1, UNC80, AC068051.1, ENSG00000236445, INHA, OBSL1, MIR5702, HJURP, MTERF4,
AL031670.1, HSPBAP1P1, HAO1, RPL23AP6, BTBD3-AS1, ENSG00000280229, ENSG00000278410, ENSG00000279447, ZNF337, NOL4L, CDC42P1, PIGU, DSN1, SGK2, WFDC11, ACOT8, ZSWIM3, LINC01716, ANKRD20A11P, RNU6-123P, OLIG1, AP000282.1, RSPH1-DT, NDUFV3, DIP2A,
ENSG00000289421, MIR648, DGCR8, HPS4, ENSG00000272694, RN7SL385P, TRIOBP, SUN2, RANGAP1, ENSG00000184068, AC034193.1, AC090946.1, CTNNB1, ENSG00000252409, GNAI2, SELENOK, ENSG00000289063, WNT5A-AS1, AC114401.1, RNU6-1270P, ROBO1, ENSG00000288557, ENSG00000240766, SLC35A5, ENSG00000242816,
AC079841.2, ENSG00000288806, CHCHD6, RNU6-726P, NUDT16, MRPL3, SLCO2A1, RYK, KY, LARP7P4, ARL14, AC007849.1, ENSG00000240429, AHSG, CCDC50, SDHAP2, MUC20, CC2D2A, KLF3, FAM114A1, MIR574, TMEM33, ENSG00000249771, NIPAL1, CLOCK,
ENSG00000249472, ENSG00000251284, ENSG00000249686, UGT2A3P7, ODAPH, AC108515.1, PPP3CA, PPP3CA-DT, AC018797.3, PITX2, ENSG00000288921, LOC124900774, AC097658.3, FGB, ENSG00000251171, HELT, SUB1, RIMOC1, GHR, ENSG00000286048, NDUFS4, DIMT1, AP3B1, SCAMP1, ARSB,
TMEM161B-DT, LINC01339, ENSG00000248350, ENSG00000249916, ATP6V0E1P1, PCDHB10, PCDHGA1, RNU7-156P, DPYSL3, SYNPO, DCTN4, LOC101928093, ERGIC1, CREBRF, SFXN1, ENSG00000289731, SNCB, EIF4E1B, UIMC1, NSD1, LINC01011, TGILR, PSMC1P11, TFAP2A, NHLRC1,
LOC105374981, H2BC2P, H2AC2P, RNU7-26P, ZNF165, IER3, HCG20, HCG27, AL662844.4, MIR7111, CLPS, LHFPL5, BYSL, PPP2R5D, PPP2R5D-DT, POLR1C, SUPT3H, DEFB133, TIAL1P1, EYS, SDHAF4, LOC124901355, HACE1, FYN, CEP85L,
ENSG00000218180, ENSG00000285691, MED23, SMIM28, HEBP2, ENSG00000215878, PLAGL1, LRP11-AS1, RAET1K, WTAP, UMAD1, ENSG00000283549, ENSG00000287799, KLHL7, ENSG00000230658, CCDC126, STARD3NL, PSMA2, UPP1, TUBBP6, ZNF680, PTPN12, MTERF1, LOC112267986, ZNF789,
AC073842.1, GNB2, AZGP1P2, DLD, ENSG00000224897, AC007938.2, ENSG00000235967, CNOT4, ENSG00000234352, CREB3L2, AC010973.1, ENSG00000225416, ENSG00000243479, ERI1, AC069185.1, MTND4LP26, DCTN6, DCTN6-DT, AP006545.2, LETM2, VDAC3, ENSG00000206144, ENSG00000253964, SLC10A5P1, ENSG00000275103,
RAD54B, GRHL2, GRHL2-DT, ENSG00000289048, ENSG00000253477, ENSG00000243498, LINC00964, RPL32P20, C8orf33, AL161725.2, ENSG00000233846, ENSG00000288571, ENTREP1, SMC5, ENSG00000268364, GNA14, RNU4-29P, HNRNPK, RMI1, LOC124902204, TRMO, ENSG00000230185, ENSG00000237073, RAB14, DAB2IP,
AL589923.1, GARNL3, AL353803.5, NUP214, ENSG00000273249, WDR5, BX255925.4, CD99P1, MIR6089, LINC03112, ARHGAP6, SCML2, MBTPS2, PRRG1, ENSG00000250349, DUSP21, GPKOW, UPRT, PABIR3, BRS3, HCFC1, VBP1, ENSG00000224482, LINC01777, SLC25A33,
CPLANE2, ENSG00000290122, MICOS10, GALE, AL445648.1, ZMYM4-AS1, NFYC, MUTYH, CYP2J2, LINC01739, AL162400.3, ROR1, LRRIQ3, FPGT, FPGT-TNNI3K, ENSG00000225446, LINC02609, LINC01787, UBE2FP3, GOLPH3L, BCAN-AS2, USF1, NOS1AP, RGS4, RGS5-AS1,
RGS5, TMCO1, RPS17P6, SELL, AL590723.1, ANGPTL1, RGS16, CRB1, TMCC2, IL20, PROX1-AS1, LINC00210, LYPLAL1, LYPLAL1-DT, AL356108.1, FAM177B, DISP1, NVL, DNAH14, ENSG00000288674, TRIM11-AS1, AL732292.2, FH, RPL23AP20, ENSG00000227671,
RNU6-535P, ITIH2, MPP7, BAMBI, ELOBP4, ENSG00000230425, ENSG00000226389, CSTF2T, RNA5SP318, BICC1, RTKN2, ATOH7, PLA2G12B, ENSG00000278992, WARS2P1, LIPN, HECTD2, R3HCC1L, TRIM8, LINC02624, LOC105378482, PLEKHS1, ABLIM1, PNLIPRP3, TIAL1,
RN7SL846P, ZRANB1, LRRC27, ENSG00000255533, OR51C4P, AC091564.6, LOC124902629, C11orf58, NAV2, GAS2, CCDC34, ENSG00000271332, ENSG00000255109, AC068205.1, LARGE2, MDK, SSRP1, MRPL16, FADS2, SCGB1D2, AP001107.3, CREBZF, SMCO4, LINC02737, MMP27,
CWF19L2, HTR3B, ENSG00000255663, TLCD5, SORL1, OR10G7, TEX52, LTBR, ENSG00000291107, TMEM52B, ENSG00000256155, LOC101929053, ENSG00000256650, RERG-AS1, GYS2, AC009511.1, ERGIC2, AC023158.1, RPAP3, ENSG00000257433, ATP6V1FP2, FAM186A, ENSG00000271596, OR7E47P, AAAS,
PRR13, ENSG00000257379, ENSG00000289854, ORMDL2, SARNP, AC079866.2, RASSF3-AS1, RNA5SP362, AC136188.1, ENSG00000258815, MGAT4C, CRADD-AS1, METAP2, ENSG00000271177, TMEM263, ENSG00000286220, ENSG00000290863, ENSG00000279925, P2RX4, MLXIP, RSRC2, PITPNM2, ENSG00000278861, AC068790.7, LINC02418,
ENSG00000279650, ENSG00000279581, MIPEPP3, LOC101928764, ENSG00000288767, NBEA, MRPS31, AL138963.4, SIAH3, FAM124A, ATP7B, ALG11, DIAPH3, RN7SL375P, H3P36, DACH1, CLN5, ENSG00000283208, SLAIN1, RPL7L1P12, RN7SKP9, BIVM, AL163541.1, TEP1, TRAJ31,
RBM23, ENSG00000237054, NGDN, AL110292.1, G2E3-AS1, RALGAPA1, MIR4503, RN7SL1, PTGER2, ENSG00000289424, STYX, RPL36AP1, AL161757.5, AL133445.3, MIDEAS-AS1, TTLL5, LINC02289, RPL17P3, GTF2A1, GTF2A1-AS1, FLRT2-AS1, AL357093.1, NRDE2, GOLGA5, LOC124903372,
MEG3, TRAF3, IGHVIII-13-1, IGHV3-63, KLF13, ENSG00000259217, TTBK2, TP53BP1, WDR72, ENSG00000259669, CGNL1, ADAM10, ENSG00000286897, ICE2, RORA-AS1, ENSG00000239465, CORO2B, CELF6, ENSG00000273025, CIMAP1C, RNU6-380P, MIR3174, ENSG00000258754, AL133297.1, LOC105371046,
AC106820.4, FLYWCH1, AJ003147.1, GLIS2-AS1, ENSG00000280400, TUFM, AC009088.3, DNAJA2, ENSG00000259983, ENSG00000260828, AC009118.1, ENSG00000245768, GOT2, AC020978.4, AC012321.1, TXNL4B, CENPN, GCSH, ENSG00000260643, ENSG00000284512, ENSG00000261235, KIAA0513, ENSG00000289551, PIEZO1, ANKRD11-AS2,
SLC43A2, ENSG00000263219, ENSG00000280254, RABEP1, TMEM256, ENSG00000262481, AC118755.1, AC005726.2, ABHD15, AC104984.1, EVI2B, AC243773.1, SMARCE1, KRT12, KRTAP9-6, MIR6784, ENSG00000267446, CUEDC1, MIR21, APOH, ENSG00000237854, LOC124904048, ENSG00000291214, AC097641.2, MFSD11,
SOCS3, SOCS3-DT, LINC01978, AC145207.6, LOC105371956, ARHGAP28, PTPRM, AP001033.2, ENSG00000267162, PTPN2, ENSG00000267032, ZNF521, ENSG00000228835, AC087683.2, IER3IP1, ENSG00000267228, WDR7, CDH7, FZR1, ENSG00000279977, ENSG00000267383, ENSG00000266973, ZNF529-AS1, ZNF573, ENSG00000267422,
EID2, ZNF546, ZNF780A, ZNF222, ENSG00000267022, ENSG00000267144, ZNF225-AS1, NKPD1, RN7SL322P, LIN7B, ZNF649, PPP2R1A, ZNF766, RDH13, ENSG00000268205, GRASLND, AC008164.1, LINC01884, ENSG00000232963, ZNF513, LCLAT1, CYP1B1, MAP4K3-DT, HNRNPA1P57, ACYP2,
AC012368.1, ENSG00000288986, ALMS1P1, ENSG00000287250, DGUOK, AC009309.1, CHMP3, IGKV6D-41, CHST10, IL1R1, LINC02946, LIMS1-AS1, RNU6-744P, SFT2D3, ENSG00000235232, KYNU, ORC4, AC105402.4, ARL6IP6, AC012501.2, ENSG00000230562, SCN3A, CWC22, AC068196.1, CCNYL1,
SPEG, DGKD, AC084030.1, RBCK1, SLC52A3, ENSG00000280162, RPL21P2, CRLS1, ENSG00000234832, NANP, ZNF337-AS1, BCL2L1, TRPC4AP, RBM39, ENSG00000289872, ENSG00000219608, AL109614.1, PKIG, AL118522.1, TSHZ2, RAE1, ENSG00000124097, AL050327.1, ENSG00000236527, GRIK1,
KRTAP13-5P, SOD1, ENSG00000234509, IFNAR2, IFNAR2-IL10RB, RSPH1, MIR6815, ZNF74, IGLV3-21, ENSG00000231466, AL020994.1, SELENOM, PATZ1, EIF4ENIF1, AL096701.4, Z82217.1, RPS19BP1, ATXN10, ARSA, ENSG00000289244, LOC102723663, SNRK, SACM1L, ENSG00000230530, NME6,
IP6K2, U73169.1, BAP1, ITIH4, AC012467.1, CEP97, ATG3, LOLI1, ENSG00000272967, PLA1A, AC126182.3, SLC49A4, ISY1, ISY1-RAB43, ENSG00000288996, ENSG00000289118, MIR5704, SLC9A9, PFN2, ENSG00000243675, MTND4LP10, ENSG00000242178, ENSG00000240033, THPO, ENSG00000289500,
RNF212-DT, NKX3-2, ENSG00000251638, KLB, PDS5A, LRRC66, LOC100419861, TMPRSS11E, ENSG00000249985, RNU6-112P, AC019131.2, ENSG00000243280, ANK2, CAMK2D, LOC124900775, LINC02466, ENSG00000248715, ENSG00000151611, MIR7849, RPS14P6, PDGFC, ENSG00000250622, TMEM144, NPY1R, ENSG00000249955,
ENSG00000249525, WWC2, RNU7-75P, AC114956.3, CSPG4BP, AC034238.2, RAB3C, PART1, ENSG00000273701, ENSG00000275634, SCAMP1-AS1, ZFYVE16, ENSG00000289317, MEF2C-AS2, SKIC3, FER, EPB41L4A, SRP19, DCP2, SRFBP1, LOX, ENSG00000248799, HINT1, GNPDA1, FGF1,
YIPF5, ENSG00000247199, FAM114A2, MFAP3, LINC01932, RPS20P17, ENSG00000280916, CDYL, PAK1IP1, H3C3, ZNF76, ENSG00000288747, DNPH1, LRRC73, TRAM2, TRAM2-AS1, ENSG00000218617, FAM135A, FAM135A-AS1, SLC25A6P6, MTO1, DOP1A, ENSG00000280232, SNX14, RNU4-12P,
TSTD3P, RPF2, ENSG00000285446, RFX6, LOC107986524, ENSG00000225549, AL121970.1, HIVEP2, ENSG00000232618, ENSG00000289850, FBXO30, EPM2A-DT, SYNE1, TMEM181, AL121935.1, CTAGE13P, AC011287.1, LOC101927609, ENSG00000283321, ENSG00000277469, CPVL, AC007036.2, LSM5, GPR141, ENSG00000290149,
DDX43P2, EGFR, GTF2IRD1, AC000065.1, RNA5SP237, ST7-AS2, AC004946.1, WNT16, RPL18P4, IMPDH1, HILPDA, HILPDA-AS1, ENSG00000273184, FLNC, AC009542.1, KDM7A, AGK, AGK-DT, TMEM139, TPK1, EIF2AP2, SMARCD3, RNU7-55P, ENSG00000269954, ENSG00000254054,
AC068672.1, ENSG00000248585, ENSG00000254131, AC120036.5, RNA5SP265, RPS3AP32, RPS5P5, ENSG00000253525, MTDH, AP002982.2, ZNF706, ENSG00000251003, ENSG00000254185, EIF3H, AC091563.1, ENSG00000239872, ENSG00000253227, ENSG00000255313, AC100858.4, AC084116.1, MIR1206, ENSG00000254275, ST3GAL1, ENSG00000289405, DENND3,
MIR4664, MIR101-2, AL158147.1, AL159169.3, CNTLN, ENSG00000215221, ENSG00000277653, TLN1, HRCT1, AGTPBP1, LOC101927847, ENSG00000229694, PAICSP2, FGD3, SLC31A1, PAPPA, CUTALP, RBM18, MRRF, MIR181A2HG, ENSG00000236643, PPP6C, NIBAN2, ENSG00000234705, RNU6-881P,
DNLZ, PLCXD1, ARSF, MRPL35P4, LINC01203, CA5B, PRDX4, ENSG00000233928, AL591378.1, ENSG00000224339, BCOR, FAM156A, MAGEH1, MIR4536-2, MIR4536-1, ZC3H12B, MED12, RPS4X, ENSG00000225858, ABCB7, ENSG00000231154, NCBP2L, SMIM9, CDK11A, ENSG00000227775,
ENSG00000270330, PIK3CD, AGTRAP, PRDM2, PLEKHM2, MICOS10-DT, ENSG00000270136, LINC00339, ENSG00000289694, C1QA, ENSG00000289692, RSRP1, AL031432.3, SFPQ, ENSG00000215893, DMAP1, ZSWIM5, HPDL, MAST2, PGM1, LEPROT, C1orf141, HNRNPCP9, ANKRD13C, ANKRD13C-DT,
ENSG00000223479, PTGFR, SH3GLB1, LOC105378842, EVI5, SLC25A24, AL359258.2, GNAT2, RBM15, RBM15-AS1, SIKE1, MCL1, LOC107985203, ENSA, AL590133.1, NPR1, CCT3, ENSG00000271890, ENSG00000289484, B4GALT3, CREG1, GORAB, TNFSF4, MR1, RPS3AP9,
RO60, AL138778.1, MIR181A1, MIR181B1, ADORA1, MIR29C, SERTAD4, PROX1, LOC124900425, RPS18P3, LINC02815, CCSAP, AL355472.2, GPR137B, AL359764.3, SMYD3, RNA5SP82, OR3D1P, DIP2C-AS1, MINDY3, ENSG00000240291, MASTL, ENSG00000282996, ENSG00000254635, SVIL,
ENSG00000289874, BMS1, ENSG00000232554, MBL2, RNU6-673P, RPL11P3, OPALIN, ZFYVE27, LINC01435, AL360182.2, GPAM, NHLRC2, DCLRE1A, LINC02626, LINC02944, FGFR2, ENSG00000226864, BET1L, AC011092.3, LINC02545, NUCB2, DCDC1, ENSG00000276530, ENSG00000246250, AC044839.2,
AC116021.1, OSBP, ENSG00000256196, TMEM138, ENSG00000254454, PRDX5, TRMT112, SYVN1, ENSG00000279243, PACS1, ENSG00000289560, POLD4, AP003419.2, FADD, KCTD14, ENSG00000288393, TMEM126A, MAML2, ENSG00000255376, CEP164, AP000892.1, ATP5MG, ENSG00000285827, ENSG00000271022, LOC124900305,
HYLS1, IGSF9B, MRPL51, CLEC2B, KLRK1, LOC105369668, PTPRO, STRAP, AC012150.1, TMTC1, AMN1, AMN1-AS1, RPL13AP21, AC025031.4, ENSG00000258352, ENSG00000197376, CCNT1, NCKAP5L, BCDIN3D-AS1, PRIM1, AC135895.1, HMGA2, HELB, RAP1B, ENSG00000289173,
LINC00173, ENSG00000256311, ORAI1, AC084018.2, SBNO1-AS1, BRI3BP, AC055717.2, RAN, ENSG00000280311, ENSG00000226352, IFT88, LOC105370103, XPO4, USP12, RNU6-71P, LRRC63, ENSG00000205105, SUCLA2, PHF11, THSD1, SPRY2, ENSG00000289204, METTL17, TRAV10, BRMS1L,
AL162311.3, MBIP, LOC124900349, ENSG00000289531, RTN1, FUT8, ENSG00000242293, CCDC177, MAP3K9-DT, RN7SL683P, COQ6, FAM161B, NRXN3, FLRT2, TTC8, ENSG00000259059, COA8, AC023310.4, ENSG00000259905, AC079203.2, AC078909.2, LINC02915, THBS1, AC073657.1, B2M,
PATL2, ENSG00000259301, ALDH1A2, AC084781.1, MYO1E, TLN2, CSNK1G1, AC100830.2, CLPX, RNU6-1, LOXL1-AS1, PRMT2IP, AC105020.6, CRABP1, ENSG00000279694, LOC105370921, ENSG00000289703, LINC01584, UNC45A, LINC02351, LRRC28, RHOT2, ZNF598, AMDHD2, LOC100128770,
LINC00921, ENSG00000290183, LOC105371062, ERCC4, ACSM1, LOC112694756, ENSG00000260472, AC074050.2, CLUHP3, GPT2, DNAJA2-DT, AC007610.2, TK2, CKLF, CKLF-CMTM1, AC020978.5, TERF2, AC012184.1, WDR59, BCAR1, MIR4719, VN2R10P, AC022166.2, CMC2, ENSG00000286221,
RNU6-1191P, AC018695.6, MAP1LC3B, ENSG00000260498, MC1R, RN7SL774P, PFN1, SLC16A11, NLGN2, CYB5D1, NAA38, ENSG00000280046, PIK3R5, PIK3R5-DT, AC005697.3, FAM222B, ENSG00000265293, AC015849.4, YWHAEP7, MED1, CCR7, KRT223P, AC004231.3, KRTAP3-3, KLHL11,
RPL27, DUSP3, DBF4B, ENSG00000233483, ENSG00000291175, KPNB1, MRPL10, AC015813.1, RNU1-52P, SKA2, SCARNA20, NHERF1, RNF157-AS1, RNF157, SRSF2, MIR636, LINC01895, ENSG00000177337, DLGAP1, ENSG00000266441, AP005482.2, AP005131.4, RNA5SP456, AC100778.1, AC100778.4,
SS18L2P2, RAB27B, LOC124904358, LOC107985177, AC103808.3, ADNP2, CFD, MPND, UHRF1, ANGPTL8, ENSG00000267174, GET3, BRME1, CC2D1A, DNAJB1, AKAP8, AC005785.1, AP1M1, AC020911.3, KLF2-DT, PIK3R2, ENSG00000268173, PDCD5, CEBPG, ENSG00000280023,
ZFP14, NFKBIB, FBXO17, AC005614.1, ENSG00000269749, AXL, TMEM91, PCAT19, ENSG00000267346, ERCC1, ZC3H4, CYTH2, LOC105372430, SEC1P, ZNF473CR, ZNF473-AS1, ZNF350, ZNF580, ZNF550, SLC27A5, NBAS, LDAH, AC073218.1, FANCL, AC007250.1,
PAPOLG, SANBR, AC007403.1, C2orf42, ENSG00000287628, AC103563.2, AC021188.1, MRPS9, VMA22, IMP4, MAP3K19, LINC01911, ENSG00000231079, LYPD6B, PRPF40A, LOC124900522, ACVR1, PKP4, GCG, ENSG00000233934, LOC100289479, SP3, ENSG00000289296, AC074286.1, ENSG00000213126,
ENSG00000226564, ENSG00000260742, ENSG00000233766, RFTN2, ORC2, ENSG00000183308, ENSG00000204196, AC007679.1, AC006994.2, ACADL, TTLL4, AC011233.2, FARSB, ENSG00000224121, SERPINE2, MIR5703, DNAJB3, GPR35, ZNF343, UBOX5, FASTKD5, AL354824.1, AL035661.2, NCOA6, TTPAL,
SYS1, CTSA, NEURL2, SPATA2, MC3R, ENSG00000289199, OGFR, OGFR-AS1, AL096828.6, LOC124905067, ENSG00000174680, IFNGR2, DYRK1A, ENSG00000289445, ABCG1, XKR3, RANBP1, ENSG00000288778, CDC42EP1, TMEM184B, CBY1, FAM227A, RPL3, SNORD43, SYNGR1,
EP300, PACSIN2, ENSG00000224856, PARVG, TRNT1, SETMAR, ENSG00000199815, LOC124900561, PRRT3-AS1, MKRN2OS, IQSEC1, AC087591.1, CTDSPL, ENSG00000290076, NKTR, ZNF852, LZTFL1, AC099782.2, ENSG00000164053, AC134772.1, QARS1, ABHD14B, FHIT, UBA3, ENSG00000243694,
RIOX2, ENSG00000250750, ENSG00000244119, PLCXD2, CD200R1L, KALRN, ZXDC, GRK7, ENSG00000239941, ENSG00000289885, ENSG00000240875, MTCO1P58, LINC02015, PSMD2, POLR2H, CFAP99, WFS1, ENSG00000251635, APBB2, AC093857.1, MTCO3P27, ENSG00000229717, HNRNPDL, RNU6-774P, NUDT9,
RRH, USP53, ENSG00000178636, FGA, ENSG00000280140, AC074344.2, CPE, MIR578, ENSG00000229204, AC093849.1, CLDN22, SNX25, ENSG00000200243, TRIO, PRLR, PSMC1P4, ENSG00000248727, ENSG00000241991, AC010359.3, TILRLS, COX7C, ENSG00000249495, ENSG00000251026, LINCADL, AC010267.1,
ZNF608, RAD50, SAR1B, ETF1, ENSG00000289155, UBE2D2, PPARGC1B, AC025437.4, AC025437.5, LINC01366, FGF18, FGFR4, LINC01962, ENSG00000250222, SLC35B3, ENSG00000219453, SLC17A4, SLC17A1, H3C9P, H2AC16, ENSG00000286819, Z98745.2, LINC01623, HMGA1, CDKN1A,
EXOSC8P1, RN7SK, RAB23, ENSG00000219575, RN7SL183P, CD164, RBISP4, LOC101927664, ROS1, NCOA7-AS1, RNA5SP216, AL034349.1, COX5BP2, UTRN, LUADT1, RNY4P20, SCAF8, AL731684.1, COL28A1, GLCCI1, BZW2, NUP42, ENSG00000289109, SKAP2, AC004593.2,
NOD1, MIR548N, AC007349.3, ENSG00000233854, C7orf25, C7orf57, ZNF92, RPL31P38, BAZ1B, RHBDD2, GATAD1, PON2, ASB4, LMTK2, TMEM168, CADPS2, SPAM1, MIR592, AC018638.7, CALU, LOC124900235, IFT56, RNY4, ZNF777, ENSG00000288997,
SLC4A2, AC005486.1, ENSG00000240132, EN2-DT, AC006967.2, AC019257.9, ENSG00000253257, MAK16, BRF2, LOC124900267, ENSG00000285655, LINC01603, RDH10-AS1, CA2, ENSG00000253549, ENSG00000253553, RNU6-925P, RBM12B, RBM12B-DT, RBM12B-AS1, POP1, RIDA, RNU6-748P, EIF3E, EBAG9,
RNA5SP276, ZHX1-C8orf76, ENSG00000261220, PYCR3, CDC37L1, CDC37L1-DT, AL162386.2, CDKN2B-AS1, AL157937.1, CAAP1, ENSG00000226801, RNF38, AL499602.1, SECISBP2, ENSG00000278382, ECM2, ZNF367, GALNT12, LOC124902229, SMC2, TMEM245, TXN, KIAA1958, TNC, GAPVD1,
ENSG00000204055, TOR1A, RXRA, RABL6, PHPT1, LINC02908, LRRC26, MT-TT, MT-TP, ENSG00000201592, ENSG00000201882, PHEX, SAT1, SAT1-DT, LOC127933115, MED14, ENSG00000234636, GNL3L, ENSG00000228612, KLHL13, LONRF3, FIRRE, ENSG00000290806, VAMP7, ENSG00000231988,
KDM5D, KDM5D-DT, LINC01342, TNFRSF18, MRPL20, Z98884.1, UTS2, LINC02606, UBE4B, ENSG00000253086, CFAP107, FHAD1-AS1, ENSG00000237301, SZRD1, BX284668.6, RNU7-200P, ID3, LYPLA2, RHCE, MACO1, CD164L2, AL009181.1, AC092265.1, LOC100422287, CFAP144,
CDC20, CYP4A11, ENSG00000279214, PDCL3P6, AL591167.1, AL357673.2, DAB1, HSD52, ENSG00000234204, RNU7-123P, IL23R, SRSF11, CAPNS1P1, LPCAT2BP, SLC35A3, AMIGO1, ENSG00000228040, PHTF1, IGSF3, AL592494.2, CD160, VPS45, ANXA9, C2CD4D, S100A4,
SNAPIN, INTS3, AL513523.4, SHC1, AL353807.2, SNORA80E, ENSG00000289593, DUSP23, AL121985.1, USP21, AL590714.1, ENSG00000228289, TADA1, F5, DENND1B, ZNF281, RNPEP, ELF3, ENSG00000234678, SLC60A1, MIR3122, NSL1, TATDN3, ANGEL2, LINC02817,
ENSG00000228437, DEGS1, CNIH4, AL117348.1, AL117350.1, LOC124904559, AL359259.1, PLD5, SDCCAG8, CYCSP5, ENSG00000226005, ENSG00000287023, USP6NL, AL731559.1, STAM, STAM-DT, NSUN6, MALRD1-AS1, ENKUR, YME1L1, ITGB1-DT, ENSG00000288987, AL117341.1, CDK1, ENSG00000233643,
AC022387.2, CYP2C61P, ANAPC16, MSS51, ENSG00000227515, LINC02650, CYP2C8, TLL2, PIK3AP1, ENTPD7, CHUK, ENSG00000227492, LINC03191, RNU6-839P, LINC00867, LINC02641, SIRT3, PHRF1, CD81, AC127526.5, OR51H1, ENSG00000255159, EIF4G2, AC124276.1, AC013762.1,
PTH, RNA5SP335, KIF18A, ENSG00000255288, CKAP5, LRP4-AS1, NUP160, ENSG00000254801, OR8K3, ENSG00000238041, APLNR, CTNND1, DTX4, ENSG00000270929, AHNAK, POLR2G, SLC3A2, SNHG1, ENSG00000270269, EFEMP2, BRMS1, NDUFV1, NDUFV1-DT, GAL, AP002336.2,
DHCR7, NADSYN1, PLEKHB1, AP003119.1, ENSG00000279900, ENSG00000255311, CCDC89, ENSG00000254502, ENSG00000279248, SESN3, MIR1260B, ENSG00000276521, PDGFD, BTG4, ZBTB16, AP001267.2, ENSG00000254892, CRTAM, OR10D3, AP001804.1, TMEM218, ENSG00000289631, KIRREL3-AS3, KCNJ5-AS1, WNK1,
AC006206.1, CLSTN3, LINC00612, A2M-AS1, APOLD1, HTR7P1, ARHGDIB, DNAI7, ETFRF1, ENSG00000256987, PKP2, MIR7851, NELL2, AMIGO2, PCED1B, VDR, TMT1A, ENSG00000289695, KRT81, HOXC12, HOTAIR, OR6C75, DGKA, RPS26, AC034102.3,
GLS2, ENSG00000285528, C12orf56, MIR548Z, AC025262.4, NTAN1P3, IL26, RNU7-4P, LINC02882, ENSG00000289476, UQCC6, LINC01498, FICD, RBM19, OGFOD2, TMED2, ENSG00000249345, AC131009.2, CRYL1, AL160035.1, RNU6-73P, ENSG00000225039, N4BP2L1, UFM1, LINC00571,
AL359706.1, ESD, ITM2B, GUCY1B2, ENSG00000285160, AL160254.1, AL139230.1, MOB1AP1, OXGR1, CLYBL, TMTC4, POGLUT2, BIVM-ERCC5, AL356740.3, TRAV7, AJUBA, FOXG1, LINC03199, COCH-AS1, EWSR1P2, ENSG00000286123, ENSG00000286099, NEMF, AL359792.1, RPL7AP4,
ENSG00000180189, MNAT1, RDH11, COX16, DIO2, CATSPERB, LINC02292, CYP46A1, SNORD114-1, DIO3OS, ARHGAP11B-DT, ARHGAP11B, NDUFAF1, EHD4, PLA2G4E-AS1, ZNF106, SPG11, LOC105370802, SECISBP2L, RPL32P30, AC068726.1, FAM81A, ENSG00000273721, ANKDD1A, ENSG00000259347,
SCAMP5, ENSG00000278991, TBC1D2B, SH2D7, CTXND1, TICRR, CRAT37, ENSG00000289017, ENSG00000251209, SNRPA1, SNRPA1-DT, ENSG00000289271, NTHL1, TSC2, TRAF7, DNASE1L2, ATP6V0C, ENSG00000259784, AC025283.2, ABAT, AC087190.1, ENSG00000279729, ENSG00000260430, COG7, LOC124903667,
LCMT1, LCMT1-AS1, ATXN2L, AC145285.3, CHD9, AC020978.3, DHODH, DHX38, GLG1, ZFPM1-AS1, MIR22HG, ENSG00000289977, ENSG00000275011, AC015908.4, ENSG00000263648, LINC00670, HS3ST3B1, AC002553.1, SNHG29, ENSG00000277108, ENSG00000289213, ERAL1, MYO18A, ENSG00000264148, ENSG00000266865,
LOC107984974, AC005549.1, ENSG00000264174, ENSG00000251439, PSME3, LRRC46, ENSG00000264920, ENSG00000250282, SCPEP1, GDPD1, RAB37, AC011933.2, ACOX1, TEN1, TEN1-CDK3, PVALEF, TMEM105, ACTG1, PCYT2, WDR45B, ENSG00000279613, ZNF750, COLEC12, AP005210.2, SPIRE1,
AP006565.1, CHST9, MIR924HG, KATNAL2, ENSG00000287673, RPL21P126, ENSG00000267325, MIR3591, MIR122, ENSG00000224367, ENSG00000288800, AC090409.2, ENSG00000265698, ENSG00000271313, CYB5A, ZNF516, ZNF516-DT, ATP9B, RNF126, ENSG00000248015, TCF3, MIR1238, RNU7-140P, ELAVL3, ZNF700,
ENSG00000267179, ENSG00000213297, ZNF625, CYP4F3, ENSG00000267594, JUND, MIR3188, LPAR2, AC005381.1, ENSG00000267692, ENSG00000266910, ZNF345, ENSG00000291239, WDR87, AC011479.4, ENSG00000187534, SPTBN4, ENSG00000255730, MEGF8, ZNF223, ENSG00000267188, ZNF229, MIR3190, MIR3191, SNRNP70,
ZNF880, ZNF581, EPN1, ZNF805, ZNF460, ZNF460-AS1, LINC01875, MIR7158, LOC105373418, PDIA6, RNU2-13P, RNA5SP85, MATN3, AC013403.2, CLIP4, YPEL5, RNU6-1116P, ENSG00000252804, FAM161A, MXD1, DQX1, ST3GAL5, ENSG00000232504, ENSG00000288960, ENSG00000287362,
MRPS5, ZNF514, ZNF2, ENSG00000289685, DUSP2, ENSG00000213295, SULT1C3, SULT1C2, CHCHD5, LOC124907878, RAB6C-AS1, RPL19P4, ACMSD, ENSG00000231758, RPL17P13, ENSG00000227682, LOC107985953, PLA2R1, AC078883.2, SP9, PJVK, DNAJC10, DUSP19, ENSG00000237877, MFSD6,
AC062039.1, AC096647.1, LINC01825, STK17B, HECW2, ENSG00000230482, COQ10B, RNY4P34, ENSG00000290906, ENSG00000240761, AC007879.2, MAP2, GPBAR1, CCL20, ENSG00000289129, UGT1A6, MROH2A, SCLY, HES6, GPC1-AS1, LINC01730, PANK2, PRNP, PRNT, RNU1-55P,
AL096799.1, PHKBP1, ESF1, NDUFAF5, ENSG00000236474, DZANK1, APMAP, BCL2L1-AS1, ASXL1, XPOTP1, ENSG00000235214, EIF6, ENSG00000272407, ENSG00000288843, WFDC13, LOC100131496, AL391097.3, AL133335.2, CSTF1, TFAP2C, DIDO1, AF127577.1, RAD23BP3, NEK4P1, FDPSP6,
AP001599.1, GRIK1-AS3, IFNAR1, ENSG00000289238, RUNX1-AS1, AP001432.1, ENSG00000205424, DIP2A-IT1, LINC00896, AC244250.1, ENSG00000237601, ENSG00000230051, PITPNB, TTC28-AS1, ENSG00000277460, ENSG00000237439, HMGXB4, IL2RB, TEF, SEPTIN3, SULT4A1, MIR4762, THUMPD3, AC026191.1, PRRT3,
ENSG00000289763, ENSG00000287964, ENSG00000235493, RFC3P1, ABHD5, SETD2, ENSG00000227398, SLC38A3, LSMEM2, TEX264, LOC124906237, ENSG00000240708, AC097358.2, ENSG00000163602, ENSG00000241022, RPS18P6, OR5H15, AC117509.1, DRD3, IGSF11-AS1, NR1I2, MIR6825, RPN1, LOC124906340, RN7SKP212,
RPL7P16, NPHP3, NPHP3-AS1, NPHP3-ACAD11, AC022296.4, NCK1, AC022215.2, LINC01998, LINC02066, RN7SL300P, ENSG00000279305, LINC01327, LRRC77P, RPL21P43, ENSG00000237978, GNB4, ALG3, EEF1AKMT4, EEF1AKMT4-ECE2, EIF4G1, ENSG00000283390, ENSG00000223117, LINC02026, NAA50P2, BLOC1S4,
AC104656.1, QDPR, PTTG2, ENAM-AS1, ADAMTS3, LOC124900180, ENSG00000233860, ENSG00000249307, KLHL8, MTND1P19, SEC24B, SEC24B-AS1, MFSD8, ABHD18, LINC02511, FHIP1A-DT, TMA16, ASB5, STOX2, CFAP97, CCDC110, ENSG00000249679, PDLIM3, AC025187.1, ENSG00000272057,
AC139497.1, CDH10, RPL9P17, AC010425.1, ENSG00000249266, ITGA2-AS1, ANKRD55, ENSG00000253801, AC026782.2, LOC124901020, AC099554.1, LYSMD3, ARSK, ERAP2, ENSG00000249947, PPIC, ENSG00000250602, AC010424.3, SHROOM1, PITX1, HSPA9, AC008438.2, IK, NDUFA2, MIR3655,
ENSG00000280047, AC011352.1, AC011352.3, IRGM, ANXA6, AC008641.1, CCDC69, SOX30, C5orf52, CCNJL, ENSG00000253512, TENM2, ENSG00000289264, ENSG00000288615, CLK4, AL138831.2, ENSG00000288904, NGRNP4, SCGN, ENSG00000290217, H2BC9, BTN2A1, GUSBP2, ZNF184, ENSG00000219392,
ZSCAN26, ENSG00000276302, MRPS18B, PSMB8-AS1, PSMB8, PSMB9, TAPBP, KIFC1, SYNGAP1, UQCC2, ENSG00000288879, SNRPC, KCTD20, CRIP3, DRC5, MEP1A, PTCHD4, AL353138.1, LOC730101, RNU7-66P, AL160262.1, LINC00472, ORC3, RARS2, ENSG00000219387,
ENSG00000287397, POPDC3, RNU6-527P, FIG4, AK9, RPS12, ENSG00000220660, ENSG00000230533, ENSG00000218499, RPSAP40, LATS1, LOC645967, LRP11, SYNE1-AS1, ZDHHC14, AL117344.2, FNDC1-IT1, AL137005.1, AL133538.1, AL121935.2, LOC107986760, SOSTDC1, ENSG00000285592, IGF2BP3, TRA2A,
ENSG00000214869, TRIL, CPVL-AS2, COA1, ENSG00000223559, AUTS2, ENSG00000280388, ENSG00000226230, CLDN12, ENSG00000273299, TRAPPC14, RINT1, CTB-30L5.1, ENSG00000279043, ENSG00000223646, CAV2-DT, AC006148.1, POT1, SND1, ENSG00000240790, LOC105375523, NDUFB2, EPHA1, RNY1, GHET1,
ACTR3C, LRRC61, ENSG00000188707, PRKAG2, EN2, MIR596, LOC105377779, KBTBD11, ENSG00000248538, MSRA, NUDT18, BNIP3L, FZD3, MIR3148, AC090993.1, ANK1, AP3M2, AC103724.3, ASNSP1, ENSG00000279881, BPNT2, LOC102724858, ZNF704, SLC10A5, CIBAR1-DT,
STK3, FBXO43, ENSG00000253633, DCSTAMP, RSPO2, ENY2, EBAG9UORF, LOC124902005, HAS2-AS1, SACK1A, ENSG00000253258, SACK1A-AS1, POU5F1B, DPPA3P7, DOCK8, DOCK8-AS1, DMRT2, KDM4C, ENSG00000215237, ENSG00000291185, TEK, SUGT1P1, TRBV21OR9-2, PSAT1, GAS1,
CENPP, MIR6854, TBC1D2, ABCA1, AL359182.1, ENSG00000286536, ENSG00000169253, RNY4P18, ENSG00000227482, MAPKAP1, PTGES2, URM1, GPR107, ENSG00000289226, SURF4, MT-ND1, MT-TL1, MT-ND4, MT-TR, MT-ND4L, ENSG00000232111, MIR548AX, ENSG00000235211, AL592156.2, AC092268.2,
RBM39P1, AC234772.2, OPHN1, JPX, ENSG00000274430, ENSG00000276784, RLIM, ENSG00000236365, CNEP1R1P1, SLC6A14, LINC01285, SLC9A6, RNU6-972P, ATAD3A, SSU72, SSU72-AS1, DNAJC16, HMGCL, IL22RA1, SYTL1, STX12, AL020997.2, ENSG00000228589, AC099565.1, MRPS15,
AIRIM, ENSG00000236180, RNF220, AKR1A1, KLHL27, TXNDC12-AS1, IFT25, ENSG00000237173, ENSG00000237163, MIR6068, DEPDC1, LOC105378798, ACADM, SNORD45C, AC104458.1, MIR7156, GBP7, ENSG00000287372, EPHX4, ENSG00000289483, GCLM, ALG14, ENSG00000289192, NTNG1, HENMT1
